Organism: Homo sapiens
Source: Harmonizome dataset HuGE Navigator Gene-Phenotype Associations
Set type: phenotype
Association: gene-phenotype associations by automated GWAS curation
Measurement: genetic association by text-mining

Genes (45):
PRKDC, ABCB1, XRCC1, TET2, XRCC5, RAD52, LIG3, LIG4, BRCA1, XRCC4, IDH2, TOP2A, KIT, ASXL1, NRAS, CHEK2, KMT2A, PECAM1, NPM1, CBL, JAK1, ICAM1, RAD50, GSTM1, FLT3,
NBN, MRE11, XRCC6, WT1, JAK2, GSTT1, FAS, EZH2, XRCC2, GSTP1, BRCA2, CYP3A4, DNMT3A, IDH1, ATM, XRCC3, RUNX1, RAD21, FLT1, CEBPA

Gene list: Leukemia, Promyelocytic, Acute
